odc
Homo sapiens, Harmonizome dataset GeneRIF Biological Term Annotations

Set type: biological term
Association: gene-biological term associations from literature-supported statements describing functions of genes
Measurement: association by literature curation

Genes (16):
AMD1, AZIN1, AZIN2, ESR1, GFER, HOXA9, KLF4, LOC728931, MTAP, NOS2, OAZ1, OAZ2, ODC1, SLC7A2, SPR, TBC1D25
